Rhipidomys wetzeli: curated Gene Ontology annotations
Source: UniProt-GOA
Evidence codes: ISS sequence or structural similarity

mitochondrial inner membrane (cellular component, GO:0005743)
- MT-CYB (Cytochrome b): located in, ISS
